# collagen binding

Organism: Rattus norvegicus
Source: Gene Ontology annotations
Aspect: molecular function
Evidence codes: IBA biological aspect of ancestor; IDA direct assay; IEA electronic annotation; IMP mutant phenotype; IPI physical interaction; ISO sequence orthology; ISS sequence or structural similarity; NAS non-traceable author statement; TAS traceable author statement

Binding to collagen, a group of fibrous proteins of very high tensile strength that form the main component of connective tissue in animals. Collagen is highly enriched in glycine (some regions are 33% glycine) and proline, occurring predominantly as 3-hydroxyproline (about 20%).

Genes annotated directly (28):
- Adgrg1 (adhesion G protein-coupled receptor G1): enables, ISS; ISO
- Aebp1 (AE binding protein 1): enables, ISS; IEA; ISO
- Ap1g1 (adaptor related protein complex 1 subunit gamma 1): enables, IPI with Map1a PMID:11418592
- Crtap (cartilage associated protein): contributes to, IBA
- Cspg4 (chondroitin sulfate proteoglycan 4): enables, IPI with UniProtKB:P20908 PMID:9099729
- Dcn (decorin): enables, IDA PMID:12840020
- Ddr1 (discoidin domain receptor tyrosine kinase 1): enables, ISS; IBA; ISO
- Ddr2 (discoidin domain receptor tyrosine kinase 2): enables, IDA PMID:12220173; IBA; IEA; ISO
- Dpp4 (dipeptidylpeptidase 4): enables, IDA PMID:8526932
- Dspp (dentin sialophosphoprotein): enables, IDA PMID:22615197; IBA
- Itga1 (integrin subunit alpha 1): enables, IMP PMID:16200076
- Itga2 (integrin subunit alpha 2): enables, IDA PMID:15591055; IMP PMID:7898055; IEA; ISO
- Itga3 (integrin subunit alpha 3): enables, IDA PMID:1835909
- Itga9 (integrin subunit alpha 9): enables, IDA PMID:8020590
- Itgb1 (integrin subunit beta 1): enables, IDA PMID:1835909
- Lox (lysyl oxidase): enables, ISS; IEA; ISO
- Lum (lumican): enables, IBA; IEA; ISO
- Map1a (microtubule-associated protein 1A): enables, IPI with Ap1g1 PMID:11418592
- Mmp13 (matrix metallopeptidase 13): enables, ISS; ISO
- Mrc2 (mannose receptor, C type 2): enables, IPI with Col1a1 PMID:15817460; IEA; ISO
- P3h4 (prolyl 3-hydroxylase family member 4): contributes to, IBA
- Pak1 (p21 (RAC1) activated kinase 1): enables, ISS; IEA; ISO
- Pcolce (procollagen C-endopeptidase enhancer): enables, IBA; ISO
- Pdgfa (platelet derived growth factor subunit A): enables, ISS; ISO
- Serpinh1 (serpin family H member 1): enables, TAS PMID:1654327; IEA
- Srgn (serglycin): enables, IDA PMID:9207929
- Thbs4 (thrombospondin 4): enables, IDA PMID:10956668
- Vtn (vitronectin): enables, IDA PMID:10988248

Genes annotated directly: enables, IEA; ISO (13):
- Gp6 (glycoprotein 6)
- Tmem131 (transmembrane protein 131)
- Tnxb (tenascin XB)
- Smad4 (SMAD family member 4)
- Smad3 (SMAD family member 3)
- Col6a2 (collagen type VI alpha 2 chain)
- Rell2 (RELT-like 2)
- Hsd17b12 (hydroxysteroid (17-beta) dehydrogenase 12)
- Ecm2 (extracellular matrix protein 2)
- Chadl (chondroadherin-like)
- Tgfbi (transforming growth factor, beta induced)
- Ccbe1 (collagen and calcium binding EGF domains 1)
- Col6a1 (collagen type VI alpha 1 chain)

Genes annotated directly: enables, ISO (26):
Vwf, C1qtnf1, Gp5, Ctsb, Pdgfb, Lrrc15, Comp, Coch, Adam9, Smad7, Mmp12, Ush2a, Tll1, C20h6orf15, Ctsk, Pcolce2, Itga11, Ctsl, Antxr1, Itgav, Grm1, Nid1, Ache, Podn, Sparc,
Ctss

Complexes and other annotated entities (1):
- Thrombospondin 4 complex: enables, NAS PMID:10956668

Further genes annotated to more specific terms (4):
- Hspg2 (heparan sulfate proteoglycan 2)
- Gpc1 (glypican 1)
- Itga10 (integrin subunit alpha 10)
- Thbs1 (thrombospondin 1)

Identifier: GO:0005518
Parent terms: is a protein-containing complex binding
Child terms with annotated genes: collagen V binding (5); collagen binding involved in cell-matrix adhesion (5)
